Organism: Mus musculus
Source: DIANA-TarBase v9

Targets supported by HITS-CLIP (1):
- Dyrk1a (dual-specificity tyrosine phosphorylation regulated kinase 1a)

microRNA: mmu-miR-411-3p
